Organism: Homo sapiens
Source: MSigDB 2026.2.Hs, GO biological process

Members (11):
DCAF13, DDB1, DPPA3, METTL23, PADI6, STPG4, SUV39H1, SUV39H2, TET3, TLE6, ZNF445

Set: GOBP_EPIGENETIC_PROGRAMMING_IN_THE_ZYGOTIC_PRONUCLEI
epigenetic programming in the zygotic pronuclei
Exact source: GO:0044725
